Organism: Homo sapiens
Source: miEAA, miRWalk GO mature

microRNAs (2):
- hsa-miR-1-3p
- hsa-miR-335-5p

microRNA set: GO0043462 regulation of atpase activity
